Relations of Homo sapiens STAT4 in MSigDB transcription factor motif sets, through Pathway Commons

STAT4 controls expression of AAK1; AAR2; ABCB1; ABRAXAS2; ACBD6; ACTN1; ADAP1; ADNP; AFAP1; AKT1S1; ALPK2; ANGPTL1; ANKRD28; AP1G2; AP4E1; APPL2; ARL4C; ARPC2; ARRDC3; BCL6B; BDNF; BLNK; BMP5; BZW1; CA14.
STAT4 controls expression of CA3; CABCOCO1; CACNA1E; CACNG3; CALR; CALY; CARMIL1; CASKIN2; CBLIF; CCDC91; CD200R1; CD3D; CENPU; CHD6; CIMAP1C; CISH; CITED2; CLEC1A; CLOCK; CMYA5; CNGB1; CPA3; CPEB4; CREBZF; CRYGB.
STAT4 controls expression of CSF3R; CSPG4; CSRP3; CTNNB1; CTSK; CXXC4; DHH; DOCK4; DOK3; ECHDC2; EDN1; EGF; EIF1; EML4; EPM2A; ERF; ERG; ERG28; ETS1; EVA1C; EXTL2; FAM20A; FAM24B; FAM81A; FANK1.
STAT4 controls expression of FEM1C; FEV; FEZ2; FGF10; FGF12; FGF8; FLI1; FLT1; FN1; FOXG1; FYTTD1; GNB2; GNL3LP1; GPHN; GPRC5D; GPX1; GREM1; GRHL3; GRIA1; GRID2; GRIN2B; GSC; HHEX; HIPK3; HNF4G.
STAT4 controls expression of HNRNPD; HOXB3; HOXB4; HOXB9; HOXC13; HOXC6; HOXD10; HOXD8; HSD11B1; HSPB7; HTR3B; IGF1; IKZF4; IL21; ITGA8; JADE2; JMJD1C; KCNK10; KRT73; KTN1; KY; LDHAL6B; LEPROTL1; LETM2; LGI1.
STAT4 controls expression of LIMK2; LINC00314; LINC03122; LPL; LRIT3; LRRC32; MAP2K7; MAP4K2; MAPK10; MBNL1; MECOM; MEF2C; MIDEAS; MITF; MLXIP; MPO; MRGPRX2; MRPL24; MSL2; MTF2; MTUS1; MYL3; NCAM1; NDFIP1; NEDD4.
STAT4 controls expression of NEXN; NFAT5; NKAPD1; NMNAT3; NOTCH4; NR4A1; NRAS; NRG1; NSG2; NUDT4; OPRM1; OSGEPL1; OSR1; P2RY13; PAX8; PBK; PBX1; PCDH1; PDE4D; PDE6D; PDLIM2; PDZD2; PHF21A; PHOX2B; PHTF1.
STAT4 controls expression of PIK3C2G; PITPNC1; PITX2; PKP4; POLR1D; POU3F3; POU4F1; PPARGC1A; PRCC; PRDM10; PRKCB; PRKCH; PRR5L; PSME3IP1; PTCHD4; PTK7; RAB1B; RASSF8; RBFOX1; RBMS1; RHBDL3; RHOJ; RHOQ; RIN2; RNF138.
STAT4 controls expression of RNF43; RSPRY1; RUNX2; RUNX3; S1PR2; SAP130; SATB1; SDCBP; SESTD1; SETD2; SGK1; SH2B3; SHOX2; SLC26A3; SLC36A2; SLC38A2; SLMAP; SMOX; SOHLH2; SOSTDC1; ST8SIA1; STAB1; STAT5A; STIM2; STMN2.
STAT4 controls expression of STX19; TAPBPL; TBC1D17; TCF15; TDRD9; TFAP4; TLL1; TMC3; TMEM59L; TNFRSF19; TNKS1BP1; TOM1L1; TRERF1; TRIM62; TRPC4AP; TSEN54; TSHZ2; TTYH2; TWIST1; UBE2D3; UBL3; USP2; VAV3; VIT; VSNL1.
STAT4 controls expression of WBP1L; YARS1; YIPF3; ZBTB37; ZDHHC8; ZEB2; ZNF385B; ZNF485.
STAT4 has its expression controlled by ELK1; ETS2; ETV7; POU2F1.